GO term: synaptonemal complex
Species: Saccharomyces cerevisiae S288C
Database: Gene Ontology annotations
Description: A proteinaceous scaffold found between homologous chromosomes during meiosis. It consists of 2 lateral elements and a central element, all running parallel to each other. Transverse filaments connect the lateral elements to the central element.
Identifier: GO:0000795
Parent terms: is a synaptonemal structure
Child terms with annotated genes: lateral element (2); central element (2); transverse filament (1)
Aspect: cellular component
Evidence codes: IBA biological aspect of ancestor; IDA direct assay; IEA electronic annotation; NAS non-traceable author statement; TAS traceable author statement

Genes annotated directly (8):
- HOP1 (Hop1p): is active in, IBA | located in, NAS PMID:28642366
- ECM11 (Ecm11p): located in, IDA PMID:23326245; IDA PMID:24098146; NAS PMID:28642366
- RED1 (Red1p): located in, NAS PMID:28642366
- ZIP2 (Zip2p): located in, IDA PMID:9590170
- CST9 (SUMO ligase CST9): is active in, IBA | located in, IEA
- ZIP1 (Zip1p): located in, IDA PMID:24098146; NAS PMID:28642366
- GMC2 (Gmc2p): located in, IDA PMID:23326245; NAS PMID:28642366
- TOP2 (DNA topoisomerase 2): located in, IDA PMID:1315786

Complexes and other annotated entities (2):
- Synaptonemal complex: located in, NAS PMID:28642366
- SPO16:ZIP2: located in, TAS PMID:30566683
